# positive regulation of cell differentiation

Organism: Mus musculus
Source: Gene Ontology annotations
Aspect: biological process
Further genes annotated only to more specific terms: 951
Evidence codes: IBA biological aspect of ancestor; IDA direct assay; IEA electronic annotation; IGI genetic interaction; IMP mutant phenotype; ISO sequence orthology; ISS sequence or structural similarity; NAS non-traceable author statement; TAS traceable author statement

Any process that activates or increases the frequency, rate or extent of cell differentiation.

Genes annotated directly (61):
- Actb (actin, beta): involved in, NAS PMID:11790558; NAS PMID:12368262
- Actl6a (actin-like 6A): involved in, NAS PMID:11790558
- Actl6b (actin-like 6B): involved in, NAS PMID:11790558; NAS PMID:12368262
- Apc (APC, WNT signaling pathway regulator): acts upstream of or within, IMP (occurs in intestine epithelium) PMID:15198980; IMP (occurs in ovary) PMID:16709231; IMP (occurs in testis) PMID:16709231; IMP (occurs in lymphatic system) PMID:16709231; 2 more
- Ar (androgen receptor): involved in, IEA; ISO
- Arid1a (AT-rich interaction domain 1A): involved in, NAS PMID:11790558; NAS PMID:12368262
- Arid2 (AT-rich interaction domain 2): involved in, NAS PMID:11790558
- Bmp2 (bone morphogenetic protein 2): acts upstream of or within, IDA (occurs in lower jaw incisor epithelium; positively regulates cell differentiation) PMID:15525533
- Bmp4 (bone morphogenetic protein 4): acts upstream of or within, IDA (occurs in lower jaw incisor epithelium; positively regulates cell differentiation) PMID:15525533
- Bmp7 (bone morphogenetic protein 7): acts upstream of or within, IDA (occurs in lower jaw incisor epithelium; positively regulates cell differentiation) PMID:15525533 | involved in, IEA
- Brd7 (bromodomain containing 7): involved in, NAS PMID:11790558
- Ccn1 (cellular communication network factor 1): acts upstream of or within, IDA (occurs in limb; positively regulates cell differentiation) PMID:9441684 | involved in, IBA
- Ccn2 (cellular communication network factor 2): involved in, IBA; IEA; ISO
- Cdx2 (caudal type homeobox 2): acts upstream of or within, IDA (positively regulates cell differentiation) PMID:16325584; IMP (occurs in crypt of lieberkuhn) PMID:22190642
- Ctnnb1 (catenin beta 1): involved in, NAS PMID:24847765
- Dlx1 (distal-less homeobox 1): involved in, IMP PMID:21875655
- Dlx2 (distal-less homeobox 2): involved in, IMP PMID:21875655
- Dpf1 (double PHD fingers 1): involved in, NAS PMID:11790558
- Dpf3 (double PHD fingers 3): involved in, NAS PMID:11790558
- Edn3 (endothelin 3): acts upstream of or within, ISO PMID:22897442
- Fgf2 (fibroblast growth factor 2): acts upstream of or within, IDA (occurs in inner ear; positively regulates cell differentiation) PMID:12417662; IDA (occurs in future arm mesenchyme; positively regulates cell differentiation) PMID:15781473
- Fgfr3 (fibroblast growth factor receptor 3): involved in, TAS (results in development of pillar cell) PMID:22235191
- Gata3 (GATA binding protein 3): acts upstream of or within, IMP (occurs in lens fiber) PMID:19623612
- Gdnf (glial cell line derived neurotrophic factor): acts upstream of or within, ISO PMID:22897442
- Gsk3b (glycogen synthase kinase 3 beta): involved in, IEA; ISO
- Hsf4 (heat shock transcription factor 4): acts upstream of or within, IMP (occurs in lens fiber; positively regulates cell differentiation) PMID:15483628
- Insm1 (insulinoma-associated 1): involved in, IMP PMID:18094025
- Isl1 (ISL1 transcription factor, LIM/homeodomain): involved in, IMP PMID:25775587; IEA
- Jak2 (Janus kinase 2): involved in, ISS; ISO; IEA
- Junb (jun B proto-oncogene, AP-1 transcription factor subunit): acts upstream of or within, IDA (positively regulates cell differentiation) PMID:11456449
- Lef1 (lymphoid enhancer binding factor 1): involved in, NAS PMID:24847765
- Map2k1 (mitogen-activated protein kinase kinase 1): acts upstream of or within, IDA (occurs in primitive endoderm; positively regulates cell differentiation) PMID:16908534
- Men1 (multiple endocrine neoplasia 1): acts upstream of or within, IMP (occurs in palatal shelf mesenchyme; positively regulates cell differentiation) PMID:17927973
- Neurod1 (neurogenic differentiation 1): involved in, IDA PMID:11861467; IDA PMID:9512516
- Neurod4 (neurogenic differentiation 4): involved in, IDA PMID:11861467; ISO; IEA
- Nf2 (neurofibromin 2): acts upstream of or within, IMP PMID:23863479
- Nkx2-2 (NK2 homeobox 2): acts upstream of or within, IMP (positively regulates cell differentiation) PMID:14729487
- Pa2g4 (proliferation-associated 2G4): involved in, ISS; ISO; IEA
- Pax4 (paired box 4): acts upstream of or within, IMP (positively regulates cell differentiation) PMID:14729487
- Pbrm1 (polybromo 1): involved in, NAS PMID:11790558
- Phf10 (PHD finger protein 10): involved in, NAS PMID:11790558
- Pou4f2 (POU domain, class 4, transcription factor 2): acts upstream of or within, IMP (occurs in retina) PMID:18367606 | involved in, IMP PMID:21875655; IMP PMID:25775587
- Ppp1r13l (protein phosphatase 1, regulatory subunit 13 like): involved in, IBA; ISO; IEA
- Ptn (pleiotrophin): involved in, IMP PMID:28657144
- Serpinf2 (serine (or cysteine) peptidase inhibitor, clade F, member 2): involved in, IMP (occurs in fibroblast) PMID:20008146; IEA; ISO
- Shh (sonic hedgehog signaling molecule): acts upstream of or within, IMP (positively regulates cell differentiation) PMID:10357934
- Slc6a6 (solute carrier family 6 (neurotransmitter transporter, taurine), member 6): acts upstream of, ISO
- Smarca2 (SWI/SNF related BAF chromatin remodeling complex subunit ATPase 2): involved in, NAS PMID:11790558; NAS PMID:12368262
- Smarca4 (SWI/SNF related, matrix associated, actin dependent regulator of chromatin, subfamily a, member 4): acts upstream of or within, IMP PMID:23319608 | involved in, NAS PMID:11790558; NAS PMID:12368262
- Smarcb1 (SWI/SNF related BAF chromatin remodeling complex subunit B1): involved in, NAS PMID:11790558; NAS PMID:12368262
- Smarcc1 (SWI/SNF related BAF chromatin remodeling complex subunit C1): involved in, NAS PMID:11790558
- Smarcc2 (SWI/SNF related BAF chromatin remodeling complex subunit C2): involved in, NAS PMID:11790558; NAS PMID:12368262
- Smarcd1 (SWI/SNF related BAF chromatin remodeling complex subunit D1): involved in, NAS PMID:11790558
- Smarcd2 (SWI/SNF related BAF chromatin remodeling complex subunit D2): involved in, NAS PMID:11790558; NAS PMID:12368262
- Smarcd3 (SWI/SNF related BAF chromatin remodeling complex subunit D3): involved in, NAS PMID:11790558
- Smarce1 (SWI/SNF related BAF chromatin remodeling complex subunit E1): involved in, NAS PMID:11790558; NAS PMID:12368262
- Socs3 (suppressor of cytokine signaling 3): acts upstream of or within, IDA (occurs in inner cell mass; positively regulates cell differentiation) PMID:15358627; IGI with Lif (occurs in inner cell mass; positively regulates cell differentiation) PMID:15358627
- Sox17 (SRY (sex determining region Y)-box 17): acts upstream of or within, IDA (positively regulates cell differentiation) PMID:17940068; IMP (positively regulates cell differentiation) PMID:20123909
- Srf (serum response factor): acts upstream of or within, ISO
- Uts2 (urotensin 2): involved in, ISO; IEA
- Wnt9a (WNT family member 9A): acts upstream of or within, IMP (occurs in limb joint; positively regulates cell differentiation) PMID:16818445

Genes annotated directly: involved in, IEA (16):
- Hmgb1 (high mobility group box 1)
- Hsp90ab1 (heat shock protein 90 alpha (cytosolic), class B member 1)
- Bcl6 (B cell leukemia/lymphoma 6)
- Sox13 (SRY (sex determining region Y)-box 13)
- Neurog3 (neurogenin 3)
- Bmp6 (bone morphogenetic protein 6)
- Lrp5 (low density lipoprotein receptor-related protein 5)
- Sox6 (SRY (sex determining region Y)-box 6)
- Pax6 (paired box 6)
- Sox5 (SRY (sex determining region Y)-box 5)
- Bmpr2 (bone morphogenetic protein receptor type 2)
- Gdpd2 (glycerophosphodiester phosphodiesterase domain containing 2)
- Jag1 (jagged 1)
- Gdpd5 (glycerophosphodiester phosphodiesterase domain containing 5)
- Gdf6 (growth differentiation factor 6)
- Pla2g3 (phospholipase A2, group III)

Genes annotated directly: involved in, IBA (5):
Ccn4, Ccn3, Fgfr1, Ccn5, Ccn6

Genes annotated directly: involved in, ISO (8):
Btc, Ccne1, Clu, Glp1r, Mapk9, Smad1, Smad9, Sox2

Complexes and other annotated entities (31):
- beta1-catenin - LEF1 complex: involved in, NAS PMID:24847765
- Brain-specific SWI/SNF ATP-dependent chromatin remodeling complex, ARID1A-SMARCA2 variant: involved in, NAS PMID:12368262
- Brain-specific SWI/SNF ATP-dependent chromatin remodeling complex, ARID1A-SMARCA4 variant: involved in, NAS PMID:12368262
- Brain-specific SWI/SNF ATP-dependent chromatin remodeling complex, ARID1B-SMARCA2 variant: involved in, NAS PMID:12368262
- Brain-specific SWI/SNF ATP-dependent chromatin remodeling complex, ARID1B-SMARCA4 variant: involved in, NAS PMID:12368262
- Muscle cell-specific SWI/SNF ATP-dependent chromatin remodeling complex, ACTL6A-ARID1A-SMARCA2 variant: involved in, NAS PMID:11790558
- Muscle cell-specific SWI/SNF ATP-dependent chromatin remodeling complex, ACTL6A-ARID1A-SMARCA4 variant: involved in, NAS PMID:11790558
- Muscle cell-specific SWI/SNF ATP-dependent chromatin remodeling complex, ACTL6A-ARID1B-SMARCA2 variant: involved in, NAS PMID:11790558
- Muscle cell-specific SWI/SNF ATP-dependent chromatin remodeling complex, ACTL6A-ARID1B-SMARCA4 variant: involved in, NAS PMID:11790558
- Muscle cell-specific SWI/SNF ATP-dependent chromatin remodeling complex, ACTL6B-ARID1A-SMARCA2 variant: involved in, NAS PMID:11790558
- Muscle cell-specific SWI/SNF ATP-dependent chromatin remodeling complex, ACTL6B-ARID1A-SMARCA4 variant: involved in, NAS PMID:11790558
- Muscle cell-specific SWI/SNF ATP-dependent chromatin remodeling complex, ACTL6B-ARID1B-SMARCA2 variant: involved in, NAS PMID:11790558
- Muscle cell-specific SWI/SNF ATP-dependent chromatin remodeling complex, ACTL6B-ARID1B-SMARCA4 variant: involved in, NAS PMID:11790558
- Neural progenitor-specific SWI/SNF ATP-dependent chromatin remodeling complex, ARID1A-SMARCA2 variant: involved in, NAS PMID:11790558
- Neural progenitor-specific SWI/SNF ATP-dependent chromatin remodeling complex, ARID1A-SMARCA4 variant: involved in, NAS PMID:11790558
- Neural progenitor-specific SWI/SNF ATP-dependent chromatin remodeling complex, ARID1B-SMARCA2 variant: involved in, NAS PMID:11790558
- Neural progenitor-specific SWI/SNF ATP-dependent chromatin remodeling complex, ARID1B-SMARCA4 variant: involved in, NAS PMID:11790558
- Neuron-specific SWI/SNF ATP-dependent chromatin remodeling complex, ARID1A-SMARCA2 variant: involved in, NAS PMID:11790558
- Neuron-specific SWI/SNF ATP-dependent chromatin remodeling complex, ARID1A-SMARCA4 variant: involved in, NAS PMID:11790558
- Neuron-specific SWI/SNF ATP-dependent chromatin remodeling complex, ARID1B-SMARCA2 variant: involved in, NAS PMID:11790558
- Neuron-specific SWI/SNF ATP-dependent chromatin remodeling complex, ARID1B-SMARCA4 variant: involved in, NAS PMID:11790558
- Polybromo-associated SWI/SNF ATP-dependent chromatin remodeling complex, ACTL6A variant: involved in, NAS PMID:11790558
- Polybromo-associated SWI/SNF ATP-dependent chromatin remodeling complex, ACTL6B variant: involved in, NAS PMID:11790558
- SWI/SNF ATP-dependent chromatin remodeling complex, ACTL6A-ARID1A-SMARCA2 variant: involved in, NAS PMID:11790558
- SWI/SNF ATP-dependent chromatin remodeling complex, ACTL6A-ARID1A-SMARCA4 variant: involved in, NAS PMID:11790558
- SWI/SNF ATP-dependent chromatin remodeling complex, ACTL6A-ARID1B-SMARCA2 variant: involved in, NAS PMID:11790558
- SWI/SNF ATP-dependent chromatin remodeling complex, ACTL6A-ARID1B-SMARCA4 variant: involved in, NAS PMID:11790558
- SWI/SNF ATP-dependent chromatin remodeling complex, ACTL6B-ARID1A-SMARCA2 variant: involved in, NAS PMID:11790558
- SWI/SNF ATP-dependent chromatin remodeling complex, ACTL6B-ARID1A-SMARCA4 variant: involved in, NAS PMID:11790558
- SWI/SNF ATP-dependent chromatin remodeling complex, ACTL6B-ARID1B-SMARCA2 variant: involved in, NAS PMID:11790558
- SWI/SNF ATP-dependent chromatin remodeling complex, ACTL6B-ARID1B-SMARCA4 variant: involved in, NAS PMID:11790558

Identifier: GO:0045597
Synonyms: up regulation of cell differentiation; up-regulation of cell differentiation; upregulation of cell differentiation
Parent terms: is a regulation of cell differentiation; is a positive regulation of cellular process; is a positive regulation of developmental process
Regulates: positively regulates cell differentiation
Child terms with annotated genes: positive regulation of cell fate commitment (11); positive regulation of epithelial to mesenchymal transition (60); positive regulation of cell development (557); positive regulation of macrophage derived foam cell differentiation (18); positive regulation of epithelial cell differentiation (67); positive regulation of chondrocyte differentiation (25); positive regulation of fat cell differentiation (73); positive regulation of myeloid cell differentiation (122); positive regulation of myoblast differentiation (52); positive regulation of neuron differentiation (119); positive regulation of osteoblast differentiation (84); positive regulation of pigment cell differentiation (7); positive regulation of muscle cell differentiation (87); positive regulation of cardiac endothelial to mesenchymal transition (1); positive regulation of hematopoietic progenitor cell differentiation (6); positive regulation of endodermal cell differentiation (1); positive regulation of transdifferentiation (1); positive regulation of myofibroblast differentiation (1); positive regulation of cardiocyte differentiation (17); positive regulation of mesodermal cell differentiation (2); positive regulation of metanephric DCT cell differentiation (2); positive regulation of stem cell differentiation (27); positive regulation of skeletal muscle cell differentiation (9); positive regulation of tendon cell differentiation (3); positive regulation of vasculogenesis (12)
